larval Tachykinin neuron of the central nervous system
Drosophila melanogaster, Alliance of Genome Resources curated wild-type expression

A larval neuron that expresses Tachykinin (FBgn0037976) and that is located in the central nervous system (Winther et al., 2003).

Identifier: FBbt:00110060
Parent terms: is a larval neurosecretory neuron; is a larval peptidergic neuron; is a larval CNS neuron; is a tachykinin neuron
Child terms with annotated genes: larval anterior large descending DN Tachykinin neuron (1)

Genes expressed here (1):
- Tk (Tachykinin): (third instar larval stage, immunohistochemistry) PMID:26575288

Further genes annotated to more specific terms (1):
- nemy (no extended memory)
